regulation of calcium ion import
Mus musculus, Gene Ontology annotations

Any process that modulates the rate, frequency, or extent of the directed movement of calcium ions into a cell or organelle.

Identifier: GO:0090279
Parent terms: is a regulation of calcium ion transport
Regulates: regulates calcium ion import
Child terms with annotated genes: positive regulation of calcium ion import (32); negative regulation of calcium ion import (13); regulation of calcium ion import across plasma membrane (17)
Aspect: biological process
Evidence codes: IEA electronic annotation; IMP mutant phenotype; ISO sequence orthology; ISS sequence or structural similarity

Genes annotated directly (9):
- Cav3 (caveolin 3): involved in, IEA; ISO
- Ctnnb1 (catenin beta 1): involved in, ISS; IEA; ISO
- Dysf (dysferlin): acts upstream of or within, IMP PMID:24302765
- Egf (epidermal growth factor): involved in, IEA; ISO
- Homer1 (homer scaffolding protein 1): involved in, IMP PMID:14505576
- Pkd2 (polycystin 2, transient receptor potential cation channel): involved in, IEA; ISO
- Pln (phospholamban): acts upstream of or within, IMP (regulates calcium ion import) PMID:8620604
- Plpp4 (phospholipid phosphatase 4): involved in, ISS; IEA; ISO
- Wnk3 (WNK lysine deficient protein kinase 3): involved in, ISS; IEA; ISO

Further genes annotated to more specific terms (43):
Ace Adrb1 Adrb2 Agtr1a Akap5 Atp2c2 Cask Casr Cav1 Ccl2 Crh Crhr2 Cxcl12 Cxcr4 Dspp Eppin Fyn Gcg Grm6 Hes1 Isl1 Kcnn4 Lgals3 Ms4a1 P2rx1
P2rx5 Pawr Pdgfb Pdgfrb Ppp3ca Ppp3cb Ppp3cc Ppp3r1 Ppp3r2 Prnp Serpine1 Slc30a1 Spink1 Stc1 Strit1 Trpv2 Trpv3 Ucn
